# carnitine transmembrane transporter activity

Organism: Danio rerio
Source: Gene Ontology annotations
Aspect: molecular function
Evidence codes: IDA direct assay

Enables the transfer of carnitine across a membrane. Carnitine is a compound that participates in the transfer of acyl groups across the inner mitochondrial membrane.

Genes annotated directly (1):
- slc22a5 (solute carrier family 22 member 5): enables, IDA PMID:25746775

Further genes annotated to more specific terms (1):
slc6a14

Identifier: GO:0015226
Synonyms: vitamin Bt transporter activity
Parent terms: is a quaternary ammonium group transmembrane transporter activity; is a modified amino acid transmembrane transporter activity
Child terms with annotated genes: (R)-carnitine transmembrane transporter activity (1)
